TFCP2
Homo sapiens, Harmonizome dataset JASPAR Predicted Human Transcription Factor Targets 2025

transcription factor CP2. This gene encodes a transcription factor that binds the alpha-globin promoter and activates transcription of the alpha-globin gene. The encoded protein regulates erythroid gene expression, plays a role in the transcriptional switch of globin gene promoters, and it activates many other cellular and viral gene promoters. The gene product interacts with certain inflammatory response factors, and polymorphisms of this gene may be involved in the pathogenesis of Alzheimer's disease. [provided by RefSeq, Mar 2010] (NCBI Entrez Gene Database, 7024)

Link: https://ncbi.nlm.nih.gov/gene/7024
Set type: transcription factor
Association: target gene-transcription factor associations predicted using known transcription factor binding site motifs
Measurement: association by computational motif search

Genes (775):
H4C15, H3C7, PRR20E, SPATA17, THSD4, AZIN2, IL5RA, ZNF407, H2BC4, WSB2, ZBTB8B, BRMS1L, FAM135A, AKAP17A, ZNF83, MYCT1, PCDHGA10, TRIM26, DIRAS3, ARHGEF7, TOX4, LRRC63, DMAC1, STK4, FUT6,
TRNT1, ZNF618, PLIN3, HOXB7, RHPN1, NRAS, SKA1, PMPCB, CASD1, SRARP, SENP1, SLC39A13-AS1, HSPA13, PHKA2, ZNF391, DSCAM, NT5C1B-RDH14, ANGPT1, ZNF662, METTL6, ZNF266, SEC11A, GRXCR2, RIOX2, RBMY1D,
VSTM5, LOC101928965, GPR18, MAGEB16, ASB12, ROCK2, SUCLG2, S100A9, AADACL2, MAGEA9B, H3C13, GPC3, CCNC, CYB5R3, PAFAH1B2, DSPP, LSM10, CREB3L3, LINC02762, AIFM1, OTULIN, CHST10, RPL15, GLOD4, MRM3,
THADA, H2AC11, RTCB, FA2H, KREMEN1, ARHGEF37, HAS3, CDKN2D, ADAM32, ABCA6, ZNF223, ZNF518A, ELMOD3, MAP4K2, RBMY1E, MAP3K13, UFD1, SAMTOR, H1-6, PSD4, CPT1C, WASHC3, ILF2, NDNF, BICRAL,
GNS, TBC1D30, ARHGEF12, ZNF260, ZNF562, SLC25A21, NQO1, SPTLC3, CILP, TSPAN8, NKIRAS1, MMACHC, TUT7, KIF4A, NEU4, H2AC4, TCEAL7, COX7C, CCN3, KCNK16, MBD4, NFE2L1, MFSD11, CDK8, LRRC37A3,
TSLIG1, KDM5A, CCDC77, CXXC1, VPS53, HTR2C, TOR3A, ANXA7, VPS13C, N4BP2L2, HEXB, ATAD3A, PSMC2, ERGIC2, CCM2, RPS18, VPS52, PIGF, ATP6V1H, RBMXL2, RSPO2, KCNQ1, IP6K1, GK, TRMU,
UBXN1, IFFO1, VPS13A, IRX1, SMIM45, CENPM, SLC35C1, MORN1, FBXO22, PCDHGA9, PPP4R3B, HOXD3, ZNF160, ERMARD, DYNLT2, ABCB5, CEP55, HSD17B11, DNASE1L3, UNC13A, BEX5, TXNDC12, ZNF433, DEFB125, ZNF470,
RAET1E, PSMA7, IFNLR1, THAP9, REXO4, BCAS1, TTC33, DYRK2, RNF128, INSIG1, IL1R2, ACRV1, PRDM13, ARID2, POF1B, ATAD3B, CASC3, NUDT21, KDM5C, AIG1, STK38L, OR56A1, MUC3B, RBMS3, DPY19L4,
OR10J4, GYPE, CLEC4C, SERPINB11, MOSPD1, ZNF44, ANKK1, DMTF1, CT45A8, CXCL10, WNT2B, NOC3L, POP5, DBNDD2, MMP12, BLMH, PFDN1, IFNA2, OR8J1, BRD8, KIF20A, MED12, SLC7A9, SCML4, AKAP7,
TNKS2, PKIG, HSPA4L, ATXN3L, ZNF786, RHEB, AFTPH, RTP2, METTL2A, RNF43, SRFBP1, ABCA7, LRCH4, PRPH2, LVRN, ANKRD22, RFPL4AL1, RFPL4A, EIF4G3, LHFPL1, KCNS1, EPHB1, USP48, TALDO1, GPRASP1,
OPRM1, ALPK3, SEMA4B, ESR2, NDUFAF2, ERCC8, TAS2R8, IDH3G, CSNK1A1, CYP2C18, AHSG, DDX39B, HMGB2, POLE4, FBXW10B, RER1, KANSL1, NAXD, C1QTNF6, CRISP3, SGK1, PRKCSH, OR10J1, CNTN1, POLK,
KRTAP29-1, MMADHC, VCX3B, IL17RE, ALG9, SCLT1, ZNF280C, LPAR6, DGCR6L, HMGCLL1, TM9SF1, SELENOK, ATP2C2, DBF4, EYA1, MMP27, PPP2R2C, OTUD5, PLEKHA3, RCBTB1, SUPT6H, TAPBPL, LRRC9, BSDC1, TAF11L7,
TAF11L6, TAF11L4, C2CD4A, CEL, IL17F, TNRC6B, CSNK1G3, OSGIN2, HNRNPA2B1, MTMR11, CUL4A, CPAMD8, CCL3, GABRB1, GABRA4, MPIG6B, PHLPP2, LAPTM4A, AP1S2, SNRPF, INPPL1, HIGD1A, CDC45, MALT1, RPTN,
E2F4, OSGEPL1, TTC23L, TCEAL6, OXTR, SCML1, CNKSR3, PLEKHA6, THOC2, NT5DC1, CFAP36, TPBG, ZMYM2, SLF1, FOXL1, OR10D3, FOXE1, RBMY1F, RAD51AP1, FERRY3, NOG, EOLA2, ZCWPW2, SLC12A1, MYEF2,
GSTM5, NOD2, MAGEA9, SRP72, AK2, PRRT1, ANAPC11, XPNPEP1, SLC10A3, ZACN, MRPL24, SLC39A11, GABRG2, RGS9BP, POU2AF1, TMEM64, NECAB1, ANKRD1, ELMOD2, MADD, AHR, IRAK1BP1, POTEC, CENPU, TSTD1,
DAAM1, RPL39, APBB2, MBIP, OR4M2B, EPC2, GLS2, HYPK, CDH24, PEX16, PRIMPOL, ACLY, ODAD4, MRGPRD, POMP, TMBIM4, PSMB3, PDE4DIP, RAD51B, FAM185A, TROAP, SPECC1, KLHDC3, SOST, SH3BGRL,
TRIL, AKR1C1, EIF3L, BMP2K, AGK, CELA2B, HERC3, PYURF, PIGY, KHDC3L, HTR2A, MYBPC2, NXT1, AFG2A, CYREN, BTN3A3, ARMH3, STS, PCDHB16, SIRT5, SPAG8, ACKR4, SUPT7L, KAT14, ANKRD52,
NT5E, ZNF541, ASF1B, ARFGAP3, ZNF443, GSTM1, CHORDC1, QTRT2, BUD31, PDAP1, MTERF2, ZNF286A, SYK, SCARA3, KSR2, NAB1, NCBP3, THRB, ARIH2, GPC4, ACTN2, SPRR1B, NOP56, ACOD1, AAGAB,
BMPER, ADGRL2, PNMA3, RBM41, SNAP23, ZNF106, OR2K2, IMPG2, COLEC11, DEPP1, GLOD5, ZNF442, MACROH2A2, PCDHA6, SERP1, CCDC85A, BCOR, RIBC1, IER3IP1, MTRFR, TFG, PDGFD, MACROH2A1, NKAIN3, CAP1,
PPP1CB, ZSCAN29, OR4Q3, MMP26, NDUFS6, MRPL36, ADGRG7, TRIM15, THBS1, SIMC1, ZIK1, MKRN2OS, KRTAP10-11, SFI1, FLOT2, CYYR1, ASGR1, PET117, PCDHGB6, RBM47, CCDC163, VCPKMT, CASP8AP2, PCDHB15, APPL2,
SYNJ2BP, ADAM21, SYT5, COX16, ATP6V1G3, SYNJ2BP-COX16, SUOX, MTHFD1, TRIAP1, GATC, UFC1, SPINK2, ZNF705D, PEX39, MAGED2, CYP4X1, ALDH1L1, COTL1, CHD8, HMOX2, TARP, TUT4, SYNE1, PDCD1LG2, CYP2C19,
FNDC1, OR51I1, PSMD7, FHIT, SELENOV, ZBTB42, GMNN, ZAR1, OR51L1, ATG14, NUP88, GARIN5B, SCGB3A2, TBC1D3I, BCL11B, ARMH2, S100A11, IFT54, SPEM2, ARHGDIB, PNRC1, LNPK, PTP4A3, CDK5RAP2, CCNJ,
HOOK2, IDS, SBSPON, IL2RA, RTP4, HTR1B, LRTOMT, LRRC51, USP46, DMAP1, H2AZ1, INTS2, MC2R, RAB10, MYF6, PPOX, H2BC12L, GTF3C4, NIPSNAP3B, ATG13, SUMO4, ARF5, TRAF3IP3, WDR55, OR2D3,
FNDC9, CLDN23, KRTAP9-4, MPG, RAB14, PBLD, CREB1, KRABD2, RNASE11, JAML, BRI3BP, COLEC12, TRPM5, CLDN34, PLPBP, DAPK1, NDUFB5, MRPL47, RHOH, TSC1, SLC16A4, PIK3C3, CSPP1, GMDS, TPGS1,
NUMA1, ZC3H3, SYT17, COX7B2, IKZF3, IFITM3, ABCE1, IQCN, TPRA1, RPS4Y2, GKN1, PRR14, TLR1, OPN3, CCN6, CBL, LRRTM3, GEMIN7, GPAA1, GUCA1ANB-GUCA1A, HSPB2, BMAL2, SPRR1A, PDPN, WFDC1,
KRTAP10-2, PRPF40B, MCRS1, WSCD2, THAP6, DHPS, RBM46, IL15, GABRG1, QSOX1, KRTAP20-1, SERPINA2, CFAP107, GRAMD1B, JMJD4, LSG1, STON1-GTF2A1L, FCRL6, TSPAN10, PRDX5, HPGD, SLC25A2, NDUFAB1, TOP2A, RAB17,
FAM91A1, OPN1MW3, POLDIP3, WASL-DT, SPINT4, TDRD3, KDM4D, CWC15, BPNT1, TMED3, RNF225, ZNF571, ANGPT2, PDIA3, CEP89, PPP3R1, RPL22L1, MOK, MAP3K8, PAX7, CCDC179, OIT3, SULT1C3, MSRB2, NNAT,
ING1, RABGAP1L, OR51E2, OR51C1, HOXA6, SIM1, DNAJC10, NOPCHAP1, MAP3K11, RNF215, RSL24D1, TMPRSS11D, GPR82, GKAP1, DDI2, CLEC18C, ZNF799, RXYLT1, FGF7, GAPT, RCAN2, TMEM174, NCR1, CPSF4L, B3GALT4,
SLC35G2, HPS5, EIPR1, THAP7, CLEC1B, NKX2-1, CFAP44, CCDC169-SOHLH2, MRPL30, DORIP1, MED4, RECQL, GOLT1B, HSPA5, HMGN4, MGA, SACS, RALY, CDC42SE2, PCDHGA7, DRD2, GTPBP4, HELLS, POLE, DYTN,
GPR37, MMAB, NIPAL1, CSNK1G1, SRPK1, GABRR1, SLC39A10, ACVR2A, PKN2, RPL39L, TSPAN32, PLEKHG2, SPARC, NFXL1, EIF2S1, ATP6V1D, NOP16, CFAP46, SLC17A3, OR2A1, SS18L2, ARF4, COL22A1, MPZL3, EDEM3,
OR51A7, TRIM6-TRIM34, BTF3L4, RIC3, SON, PITRM1, BHLHA15, LRRN3, TAMM41, WDR5B, H2AL3, PNLIP, ZIC3, GULP1, SLC22A1, KCNC2, ZNF280B, FURIN, RPL11, RERGL, KLHDC10, PPAN-P2RY11, SHLD2, UTP18, PPT2
